Relations of Homo sapiens ZNF324B in curated interaction databases, through Pathway Commons

ZNF324B interacts with AATF (IntAct/BioGRID) [PMID 28514442]; ACTA1 (IntAct/BioGRID) [PMID 28514442, 33961781]; AHDC1 (IntAct/BioGRID) [PMID 28514442, 33961781]; CBX5 (IntAct/BioGRID) [PMID 20562864]; CEP78 (IntAct/BioGRID) [PMID 28514442, 33961781]; CUL3 (BioGRID) [PMID 35563538]; DAP3 (IntAct/BioGRID) [PMID 28514442]; DDX52 (IntAct/BioGRID) [PMID 28514442]; DGCR8 (IntAct/BioGRID) [PMID 28514442, 33961781]; DHX30 (IntAct/BioGRID) [PMID 28514442]; DHX57 (IntAct/BioGRID) [PMID 28514442, 33961781]; FASTKD2 (IntAct/BioGRID) [PMID 28514442, 33961781]; HASPIN (IntAct/BioGRID) [PMID 28514442, 33961781]; HELZ2 (IntAct/BioGRID) [PMID 28514442, 33961781]; KISS1R (IntAct) [PMID 18772143]; LENG8 (IntAct/BioGRID) [PMID 28514442, 33961781]; LRP3 (BioGRID) [PMID 33961781]; LTBP2 (BioGRID) [PMID 33961781]; LTBP4 (IntAct/BioGRID) [PMID 28514442, 33961781]; LTV1 (IntAct/BioGRID) [PMID 28514442]; MCAT (IntAct/BioGRID) [PMID 28514442, 33961781]; MRPL13 (IntAct/BioGRID) [PMID 28514442]; MRPL17 (IntAct/BioGRID) [PMID 28514442]; MRPL45 (IntAct/BioGRID) [PMID 28514442]; MRPL47 (IntAct/BioGRID) [PMID 28514442, 33961781].
ZNF324B interacts with MRPS11 (IntAct/BioGRID) [PMID 28514442]; MRPS23 (IntAct/BioGRID) [PMID 28514442]; MRPS24 (IntAct/BioGRID) [PMID 28514442, 33961781]; MRPS26 (BioGRID) [PMID 33961781]; MRPS31 (IntAct/BioGRID) [PMID 28514442]; MRPS35 (IntAct/BioGRID) [PMID 28514442]; MRPS5 (BioGRID) [PMID 33961781]; MTERF3 (IntAct/BioGRID) [PMID 28514442, 33961781]; NGRN (IntAct/BioGRID) [PMID 28514442, 33961781]; NOC4L (IntAct/BioGRID) [PMID 28514442, 33961781]; NOP14 (IntAct/BioGRID) [PMID 28514442, 33961781]; NOTCH2 (BioGRID) [PMID 33961781]; NSUN4 (IntAct/BioGRID) [PMID 28514442, 33961781]; NUFIP1 (IntAct/BioGRID) [PMID 28514442, 33961781]; PTCD1 (IntAct/BioGRID) [PMID 28514442, 33961781]; RBAK (IntAct/BioGRID) [PMID 28514442, 33961781]; RGS3 (IntAct/BioGRID) [PMID 28514442, 33961781]; RPF1 (IntAct/BioGRID) [PMID 28514442, 33961781]; RPL26L1 (IntAct/BioGRID) [PMID 28514442, 33961781]; RPL3 (IntAct/BioGRID) [PMID 28514442]; RPS15 (IntAct/BioGRID) [PMID 28514442, 33961781]; RPS27A (IntAct/BioGRID) [PMID 28514442, 33961781]; RPS3A (IntAct/BioGRID) [PMID 28514442]; RRP12 (IntAct/BioGRID) [PMID 28514442, 33961781]; SMARCAD1 (IntAct/BioGRID) [PMID 28514442, 33961781].
ZNF324B interacts with SPIN1 (IntAct/BioGRID) [PMID 28514442, 33961781]; SPIN3 (IntAct/BioGRID) [PMID 28514442, 33961781]; STAU2 (IntAct/BioGRID) [PMID 28514442, 33961781]; TOP3B (BioGRID) [PMID 35748872]; TOPORS (IntAct/BioGRID) [PMID 28514442, 33961781]; TRIM24 (IntAct/BioGRID) [PMID 28514442, 33961781]; TRIM28 (IntAct/BioGRID) [PMID 28514442, 33961781]; TRIM33 (IntAct/BioGRID) [PMID 28514442, 33961781]; TRIM39 (IntAct/BioGRID) [PMID 28514442, 33961781]; TRIM71 (IntAct/BioGRID) [PMID 28514442, 33961781]; TRUB2 (IntAct/BioGRID) [PMID 28514442, 33961781]; TSPYL2 (IntAct/BioGRID) [PMID 28514442, 33961781]; UTP15 (IntAct/BioGRID) [PMID 28514442, 33961781]; VIRMA (BioGRID) [PMID 29507755]; YARS2 (IntAct/BioGRID) [PMID 28514442, 33961781]; YBX1 (IntAct/BioGRID) [PMID 28514442]; YTHDC2 (IntAct/BioGRID) [PMID 28514442, 33961781]; ZBTB11 (IntAct/BioGRID) [PMID 28514442, 33961781]; ZBTB24 (IntAct/BioGRID) [PMID 28514442]; ZKSCAN8 (IntAct/BioGRID) [PMID 28514442, 33961781]; ZNF107 (IntAct/BioGRID) [PMID 28514442, 33961781]; ZNF121 (IntAct/BioGRID) [PMID 28514442, 33961781]; ZNF184 (IntAct/BioGRID) [PMID 28514442, 33961781]; ZNF316 (IntAct/BioGRID) [PMID 28514442, 33961781]; ZNF324 (IntAct/BioGRID) [PMID 28514442, 33961781].
ZNF324B interacts with ZNF445 (IntAct/BioGRID) [PMID 28514442, 33961781]; ZNF460 (IntAct/BioGRID) [PMID 28514442, 33961781]; ZNF624 (IntAct/BioGRID) [PMID 28514442, 33961781]; ZNF629 (IntAct/BioGRID) [PMID 28514442, 33961781]; ZNF644 (IntAct/BioGRID) [PMID 28514442, 33961781]; ZNF689 (IntAct/BioGRID) [PMID 28514442, 33961781]; ZNF746 (IntAct/BioGRID) [PMID 28514442, 33961781]; ZNF770 (BioGRID) [PMID 33961781]; ZNF780A (IntAct/BioGRID) [PMID 28514442, 33961781]; ZNF813 (BioGRID) [PMID 33961781]; ZNF888 (IntAct/BioGRID) [PMID 28514442]; ZNF92 (IntAct/BioGRID) [PMID 28514442, 33961781]; ZNHIT3 (IntAct/BioGRID) [PMID 28514442, 33961781]; ZSCAN25 (IntAct/BioGRID) [PMID 28514442, 33961781].